Organism: Homo sapiens
Source: Enrichr library DisGeNET
Set type: genes associated with a disease
Resource: https://www.disgenet.org

Genes (72):
- ACTA2 (actin alpha 2, smooth muscle)
- TNNC2 (troponin C2, fast skeletal type)
- PRH2 (proline rich protein HaeIII subfamily 2)
- IMMT (inner membrane mitochondrial protein)
- TCAP (titin-cap)
- PLN (phospholamban)
- MYH6 (myosin heavy chain 6)
- NEXN (nexilin F-actin binding protein)
- KCNQ1 (potassium voltage-gated channel subfamily Q member 1)
- FXN (frataxin)
- MYL9 (myosin light chain 9)
- AGT (angiotensinogen)
- HLA-C (major histocompatibility complex, class I, C)
- ATP2A2 (ATPase sarcoplasmic/endoplasmic reticulum Ca2+ transporting 2)
- CD36 (CD36 molecule (CD36 blood group))
- ALPK3 (alpha kinase 3)
- MYL2 (myosin light chain 2)
- MTPN (myotrophin)
- MYH2 (myosin heavy chain 2)
- PRKAB1 (protein kinase AMP-activated non-catalytic subunit beta 1)
- ACE (angiotensin I converting enzyme)
- MYLK2 (myosin light chain kinase 2)
- EDN1 (endothelin 1)
- CACNB2 (calcium voltage-gated channel auxiliary subunit beta 2)
- MYBPC3 (myosin binding protein C3)
- TNNT2 (troponin T2, cardiac type)
- PEPD (peptidase D)
- ACTC1 (actin alpha cardiac muscle 1)
- TTN (titin)
- PRH1 (proline rich protein HaeIII subfamily 1)
- KLF10 (KLF transcription factor 10)
- SLC3A2 (solute carrier family 3 member 2)
- DNAH8 (dynein axonemal heavy chain 8)
- CAV1 (caveolin 1)
- MYBPC2 (myosin binding protein C2)
- PRKAA2 (protein kinase AMP-activated catalytic subunit alpha 2)
- PTPN11 (protein tyrosine phosphatase non-receptor type 11)
- CALM3 (calmodulin 3)
- XIRP1 (xin actin binding repeat containing 1)
- CAV3 (caveolin 3)
- FLNC (filamin C)
- LAMP2 (lysosome associated membrane protein 2)
- PRKAG2 (protein kinase AMP-activated non-catalytic subunit gamma 2)
- HTR2B (5-hydroxytryptamine receptor 2B)
- PRKAA1 (protein kinase AMP-activated catalytic subunit alpha 1)
- ICAM1 (intercellular adhesion molecule 1)
- DES (desmin)
- CALM1 (calmodulin 1)
- APRT (adenine phosphoribosyltransferase)
- ANKRD1 (ankyrin repeat domain 1)
- ADM (adrenomedullin)
- RAF1 (Raf-1 proto-oncogene, serine/threonine kinase)
- MYL3 (myosin light chain 3)
- RYR2 (ryanodine receptor 2)
- CASQ2 (calsequestrin 2)
- CEP85L (centrosomal protein 85L)
- TNNC1 (troponin C1, slow skeletal and cardiac type)
- EMC3 (ER membrane protein complex subunit 3)
- PKD1 (polycystin 1, transient receptor potential channel interacting)
- CALM2 (calmodulin 2)
- CAPN1 (calpain 1)
- TNNI3 (troponin I3, cardiac type)
- MYH7 (myosin heavy chain 7)
- TPM1 (tropomyosin 1)
- DSP (desmoplakin)
- ACTA1 (actin alpha 1, skeletal muscle)
- JPH2 (junctophilin 2)
- ACTN2 (actinin alpha 2)
- MYL12B (myosin light chain 12B)
- CASP3 (caspase 3)
- LMNA (lamin A/C)
- MYL12A (myosin light chain 12A)

Gene set: Cardiomyopathy, Hypertrophic, Familial
